Organism: Gallus gallus
Source: Gene Ontology annotations
Aspect: biological process
Evidence codes: IEA electronic annotation

Genes annotated directly (1):
- PECAM1 (platelet and endothelial cell adhesion molecule 1): involved in, IEA

GO term: neutrophil extravasation
The migration of a neutrophil from the blood vessels into the surrounding tissue.
Identifier: GO:0072672
Parent terms: is a cellular extravasation; is a neutrophil migration
